Organism: Pseudomonas aeruginosa PAO1
Source: Gene Ontology annotations
Aspect: biological process
Evidence codes: IBA biological aspect of ancestor; IMP mutant phenotype

Genes annotated directly (3):
- PA1339 (amino acid ABC transporter ATP binding protein): involved in, IMP PMID:18833300
- PA1340 (amino acid ABC transporter permease): involved in, IMP PMID:18833300
- PA1341 (amino acid ABC transporter permease): involved in, IMP PMID:18833300; IBA

Further genes annotated to more specific terms (1):
gltS

GO term: L-glutamate import
The directed movement of L-glutamate, the L-enantiomer of the anion of 2-aminopentanedioic acid, into a cell or organelle.
Identifier: GO:0051938
Synonyms: L-glutamate uptake
Parent terms: is a dicarboxylic acid transport; is a acidic amino acid transport; is a L-amino acid transport
Child terms with annotated genes: L-glutamate transmembrane transport (1)
